Disease: cataract 27
Species: Xenopus laevis
Database: Alliance of Genome Resources disease annotations
Description: A cataract that has material basis in mutation in the region 2p12.
Identifier: DOID:0110233
Synonyms: cataract 27 nuclear progressive; Cataract, Congenital, Nuclear Progressive; CCNP; CTRCT27; nuclear progressive cataract
Parent terms: is a genetic disease; is a cataract
Evidence codes: IEA electronic annotation

Associated genes (2):
- pax6.L (paired box 6 L homeolog): implicated via orthology, IEA based on PAX6 (Hsa)
- pax6.S (paired box 6 S homeolog): implicated via orthology, IEA based on PAX6 (Hsa)
